adenosine transport (GO:0032238)
Mus musculus, miEAA, GO Annotations indirect mature

microRNAs (1):
- mmu-miR-297a-5p
